Disease: syndromic X-linked intellectual disability 5
Species: Drosophila melanogaster
Database: Alliance of Genome Resources disease annotations
Description: A syndromic X-linked intellectual disability characterized by intellectual disability and variable features including choreoathetosis, hydrocephalus, Dandy-Walker malformation, seizures, and iron or calcium deposition in the brain that has material basis in mutation in the AP1S2 gene on chromosome Xp22.
Identifier: DOID:0060800
Synonyms: Dandy-Walker malformation with mental retardation, basal ganglia disease, and seizures; Fried syndrome; mental retardation, X-linked 59; mental retardation, X-linked syndromic 21; mental retardation, X-linked syndromic 5; mental retardation, X-linked syndromic, Fried type
Parent terms: is a syndromic X-linked intellectual disability; is a X-linked recessive disease; is a visual epilepsy; is a Dandy-Walker syndrome; is a basal ganglia disease
Evidence codes: IEA electronic annotation

Associated genes (1):
- AP-1sigma (Adaptor Protein complex 1, sigma subunit): implicated via orthology, IEA based on AP1S2 (Hsa), Ap1s2 (Mmu)
